Organism: Homo sapiens
Source: Harmonizome dataset Pathway Commons Protein-Protein Interactions
Set type: interacting protein
Association: protein-protein associations from low-throughput or high-throughput protein-protein interaction data
Measurement: association by data aggregation

Genes (108):
ARID5B, EMSY, ACADM, BBX, SAP130, PHF12, DNTTIP1, RBBP7, NARS1, CDK2AP2, CHD3, PFDN2, PFDN6, ADNP, PWWP2A, GSE1, SIN3B, ADH5, GATAD2B, ZNF521, SAP30, IDH2, HDIP1, ZBTB2, SAP30L,
TRMT61A, ZNF516, SNRNP70, MBD2, SRRM2, PHF21A, SIN3A, CREBBP, MTA2, BEND3, ZNF512B, RREB1, TUBB1, MIER2, ZMYM3, ING1, CDK2AP1, DNAJA1, ZMYM2, CTBP1, ZNF217, ZNF687, RERE, SUDS3, WIZ,
GATAD2A, ZNF592, VBP1, HDAC1, BCL11A, ZNF609, RCOR2, RCOR1, TBL1XR1, EHMT2, CSNK2B, CHD4, BRMS1L, ELAVL1, APP, MIDEAS, KPNA3, TNRC18, CSNK2A1, HMG20A, SOX2, SP1, IKZF2, MBD3, WDR5,
IPO5, TXNDC5, MTA3, TRERF1, PFDN5, RBBP4, RB1, APPL1, KDM5A, KPNA4, CDYL, ARID4A, ING2, SINHCAF, EHMT1, MIER3, RCOR3, MTA1, ARID4B, ZNF827, UBC, HDAC2, BCL11B, IKZF1, KPNA1,
BRMS1, HMG20B, ACTL6A, GATAD1, ZMYND8, ESD, KPNA6, KDM1A

Gene set: MIER1
mesoderm induction early response 1, transcriptional regulator. This gene encodes a protein that was first identified in Xenopus laevis by its role in a mesoderm induction early response (MIER). The encoded protein functions as a transcriptional regulator. Alternatively spliced transcript variants encode multiple isoforms, some of which lack a C-terminal nuclear localization signal. [provided by RefSeq, May 2013] (NCBI Entrez Gene Database, 57708)
Link: http://www.ncbi.nlm.nih.gov/gene/57708
